Organism: Homo sapiens
Source: Harmonizome dataset HMDB Metabolites of Enzymes
Set type: metabolite
Association: protein-metabolite associations by manual literature curation
Measurement: association by literature curation

Genes (34):
- LIPF (lipase F, gastric type)
- CD36 (CD36 molecule (CD36 blood group))
- DGAT2 (diacylglycerol O-acyltransferase 2)
- PNLIP (pancreatic lipase)
- LIPC (lipase C, hepatic type)
- SLC27A1 (solute carrier family 27 member 1)
- P4HB (prolyl 4-hydroxylase subunit beta)
- APOA1 (apolipoprotein A1)
- APOA4 (apolipoprotein A4)
- PNLIPRP2 (pancreatic lipase related protein 2 (gene/pseudogene))
- APOC3 (apolipoprotein C3)
- LIPE (lipase E, hormone sensitive type)
- CETP (cholesteryl ester transfer protein)
- CPT1B (carnitine palmitoyltransferase 1B)
- MTTP (microsomal triglyceride transfer protein)
- PNPLA3 (patatin like domain 3, 1-acylglycerol-3-phosphate O-acyltransferase)
- PNLIPRP1 (pancreatic lipase related protein 1)
- CPT2 (carnitine palmitoyltransferase 2)
- PLB1 (phospholipase B1)
- LIPA (lipase A, lysosomal acid type)
- APOA5 (apolipoprotein A5)
- CES1 (carboxylesterase 1)
- LPL (lipoprotein lipase)
- CPT1A (carnitine palmitoyltransferase 1A)
- MOGAT2 (monoacylglycerol O-acyltransferase 2)
- APOE (apolipoprotein E)
- LIPG (lipase G, endothelial type)
- PNPLA4 (patatin like domain 4, phospholipase and triacylglycerol lipase)
- APOB (apolipoprotein B)
- CEL (carboxyl ester lipase)
- DGAT1 (diacylglycerol O-acyltransferase 1)
- MOGAT1 (monoacylglycerol O-acyltransferase 1)
- MOGAT3 (monoacylglycerol O-acyltransferase 3)
- MGLL (monoglyceride lipase)

Gene set: TG(20:3(5Z,8Z,11Z)/o-18:0/20:4(8Z,11Z,14Z,17Z))
Link: http://www.hmdb.ca/metabolites/HMDB51404
